Gene list: PMC3470785-NIHMS377161-supplement-3.pdf-84-FOSL1 FOSL1
Species: Homo sapiens
Database: Enrichr library Rummagene transcription factors
Study: PMC3470785
Set type: gene sets mined from supplementary tables of open-access papers
Resource: https://rummagene.com/

Genes (38):
- EP300 (EP300 lysine acetyltransferase)
- CBLL1 (Cbl proto-oncogene like 1)
- ACSS2 (acyl-CoA synthetase short chain family member 2)
- F13A1 (coagulation factor XIII A chain)
- NFKB1 (nuclear factor kappa B subunit 1)
- CYP27A1 (cytochrome P450 family 27 subfamily A member 1)
- PDE3B (phosphodiesterase 3B)
- TUBB2B (tubulin beta 2B class IIb)
- ERBB3 (erb-b2 receptor tyrosine kinase 3)
- LPAR4 (lysophosphatidic acid receptor 4)
- LRCH3 (leucine rich repeats and calponin homology domain containing 3)
- CEP250 (centrosomal protein 250)
- TFEB (transcription factor EB)
- ATG9A (autophagy related 9A)
- MTHFR (methylenetetrahydrofolate reductase)
- NEUROG3 (neurogenin 3)
- SAA2 (serum amyloid A2)
- RBM4 (RNA binding motif protein 4)
- USP44 (ubiquitin specific peptidase 44)
- CORO1C (coronin 1C)
- CRIP2 (cysteine rich protein 2)
- EPHX1 (epoxide hydrolase 1)
- MPHOSPH8 (M-phase phosphoprotein 8)
- SLC12A3 (solute carrier family 12 member 3)
- CBLL2 (Cbl proto-oncogene like 2)
- BMP6 (bone morphogenetic protein 6)
- TUBB4B (tubulin beta 4B class IVb)
- TLR1 (toll like receptor 1)
- XPNPEP2 (X-prolyl aminopeptidase 2)
- PIEZO2 (piezo type mechanosensitive ion channel component 2)
- BRI3BP (BRI3 binding protein)
- CAPRIN1 (cell cycle associated protein 1)
- F3 (coagulation factor III, tissue factor)
- ZKSCAN1 (zinc finger with KRAB and SCAN domains 1)
- SAA1 (serum amyloid A1)
- FOXP4 (forkhead box P4)
- ZFP37 (ZFP37 zinc finger protein)
- SRGAP3 (SLIT-ROBO Rho GTPase activating protein 3)
